Organism: Homo sapiens
Source: Harmonizome dataset GeneSigDB Published Gene Signatures
Set type: PubMedID
Association: gene-PubMedID associations by PubMedID of publication reporting gene signature
Measurement: association by data aggregation

Genes (8):
AMPD3, ATP1B1, PDK2, FABP3, ATP5MC1, LEP, ACADM, DLD

Set: 11678601-Table3
Study: PMID:11678601
Link: http://genesigdb.org/genesigdb/signaturedetail.jsp?signatureId=11678601-Table3
